GOBP_VESICLE_MEDIATED_TRANSPORT
Mus musculus, MSigDB 2026.2.Mm, GO biological process

vesicle-mediated transport

Exact source: GO:0016192

Members (1403):
Aak1, Abca1, Abca12, Abca13, Abca2, Abca3, Abhd17a, Abr, Acap2, Acbd3, Ache, Ackr3, Ackr4, Acsl3, Actb, Actg1, Actn2, Adipoq, Adm, Adora2b, Adora3, Adra2a, Adrb2, Agap2, Ager,
Ahi1, Akap5, Akt1, Aktip, Aldh7a1, Alms1, Als2, Als2cl, Amn, Amn1, Amph, Ang, Ang2, Ang4, Ang5, Angpt1, Ank1, Ank3, Ankfy1, Ankrd13a, Ankrd13b, Ankrd13d, Ankrd27, Ankrd50, Anxa1,
Anxa2, Anxa3, Anxa8, Ap1ar, Ap1b1, Ap1g1, Ap1g2, Ap1m1, Ap1m2, Ap1s1, Ap1s2, Ap1s3, Ap2a1, Ap2a2, Ap2b1, Ap2m1, Ap2s1, Ap3b1, Ap3b2, Ap3d1, Ap3m1, Ap3m2, Ap3s1, Ap3s2, Ap4b1,
Ap4e1, Ap4m1, Ap4s1, Ap5b1, Ap5m1, Ap5s1, Ap5z1, Apela, Apln, Aplnr, Apobr, Apoc1, Apoc2, Apoc3, Apoe, Apold1, App, Arap1, Arc, Arcn1, Arf1, Arf2, Arf3, Arf4, Arf5,
Arf6, Arfgap2, Arfgap3, Arfgef1, Arfgef2, Arfgef3, Arfip1, Arfrp1, Arhgap1, Arhgap17, Arhgap27, Arhgap44, Arhgap8, Arhgdia, Arhgef37, Arl1, Arl11, Arl14, Arl3, Arl4a, Arl4c, Arl4d, Arl5a, Arl5b, Arl5c,
Arl6, Arl8a, Arl8b, Armh3, Arpc3, Arr3, Arrb1, Arrb2, Asgr1, Atad1, Atg14, Atg7, Atp13a2, Atp2a2, Atp2c1, Atp5f1b, Atp6ap1, Atp6ap2, Atp6v0a1, Atp6v0a4, Atp6v0c, Atp6v0d1, Atp6v0e2, Atp6v1a, Atp6v1b1,
Atp6v1b2, Atp6v1c1, Atp6v1d, Atp6v1e1, Atp6v1f, Atp6v1g1, Atp6v1g2, Atp6v1g3, Atp6v1h, Atp8a1, Atp9a, Atp9b, Atxn2, AU040320, Axdnd1, B2m, Baiap3, Bbs1, Bbs2, BC051665, Bcap29, Bcap31, Bcl2l1, Bcr, Becn1,
Becn2, Bet1, Bet1l, Bicd1, Bicd2, Bin1, Bloc1s1, Bloc1s2, Bloc1s5, Bloc1s6, Bltp1, Bltp3b, Blzf1, Bmp2k, Bnip1, Borcs7, Braf, Brsk1, Bsn, Btbd8, Btbd9, Btk, C2cd5, C2cd6, C3,
C9orf72, Cacfd1, Cacna1a, Cacna1b, Cacna1c, Cacna1d, Cacna1e, Cacna1g, Cacna1h, Cacna1i, Cacnb4, Cadps, Cadps2, Calca, Calcrl, Calm1, Calm2, Calm3, Caly, Camk2a, Canx, Cap1, Capn10, Capn2, Cartpt,
Cask, Casp3, Cav1, Cav2, Cav3, Cbarp, Cbl, Cblb, Ccdc158, Ccdc22, Ccdc32, Ccdc91, Ccdc93, Ccl19, Ccl21a, Ccl3, Ccl5, Ccl8, Ccr1, Ccr1l1, Ccr2, Ccr7, Ccz1, Cd14, Cd160,
Cd163, Cd177, Cd24a, Cd2ap, Cd300a, Cd300lg, Cd320, Cd36, Cd44, Cd6, Cd63, Cd81, Cd84, Cd9, Cdc42, Cdh2, Cdk16, Cdk5, Cdk5r1, Cdk5r2, Cdx2, Ceacam1, Ceacam2, Cemip, Cep19,
Cers2, Chga, Chic2, Chm, Chml, Chmp1a, Chmp1b, Chmp1b2, Chmp2a, Chmp2b, Chmp3, Chmp4b, Chmp4c, Chmp5, Chmp6, Chmp7, Cideb, Clasp1, Clasp2, Clcn3, Clec16a, Clec9a, Cln3, Cln5, Clnk,
Clstn1, Clta, Cltb, Cltc, Cltrn, Clu, Cmtm6, Cnih1, Cnih2, Cnih3, Cnih4, Cnst, Cntn2, Cog1, Cog2, Cog3, Cog4, Cog5, Cog6, Cog7, Cog8, Colec12, Commd1, Copa, Copb1,
Copb2, Cope, Copg1, Copg2, Cops5, Copz1, Copz2, Coro1a, Coro1c, Coro7, Cplane2, Cplx1, Cplx2, Cplx3, Cplx4, Cracr2a, Creb3l2, Crhbp, Crhr1, Csk, Cspg5, Ctbp1, Ctnnb1, Cts3, Cts8,
Ctsd, Ctsj, Ctsm, Cttn, Cubn, Cul3, Cux1, Cxadr, Cxcl16, Cxcr1, Cxcr2, Cyfip1, Cyth1, Cyth3, Cyth4, D6Wsu163e, Dab2, Dctn1, Ddc, Def6, Dennd10, Dennd1a, Dennd1b, Dennd1c, Dennd2a,
Dennd3, Dennd5a, Dgkd, Dgkq, Diaph1, Diaph3, Dipk2a, Dkk1, Dlg3, Dlg4, Dll1, Dmbt1, Dmxl1, Dmxl2, Dnajc13, Dnajc5, Dnajc6, Dnm1, Dnm1l, Dnm2, Dnm3, Doc2a, Doc2b, Doc2g, Dop1a,
Dop1b, Dpy30, Drd2, Drd3, Drd4, Dtnbp1, Dtx3l, Dvl1, Dync1li1, Dysf, Eea1, Efnb2, Efr3a, Egf, Ehbp1, Ehbp1l1, Ehd1, Ehd2, Ehd3, Ehd4, Eipr1, Emp2, Endou, Enpp1, Enpp2,
Enthd1, Entr1, Entrep1, Epb41l1, Epg5, Ephb2, Epn1, Epn2, Epn3, Eps15, Eps15l1, Eqtn, Erc1, Erc2, Ergic1, Ergic2, Ergic3, Erp29, Evi5, Exoc1, Exoc2, Exoc3, Exoc3l, Exoc3l2, Exoc3l4,
Exoc4, Exoc5, Exoc6, Exoc6b, Exoc7, Exoc8, Exph5, Ezr, F2rl1, Fabp1, Fabp2, Fbxl20, Fbxo45, Fbxo8, Fcer1a, Fcer1g, Fcer2a, Fcgr1, Fcgr2b, Fcgr4, Fcho1, Fcho2, Fchsd2, Fcmr, Fes,
Fga, Fgb, Fgf14, Fgg, Fgr, Fhip1b, Flna, Flot1, Fmn2, Fmr1, Fnbp1l, Foxf1, Fpr2, Fpr3, Fshr, Fsip1, Fuz, Gab2, Gabarapl2, Gak, Gapvd1, Gas1, Gas7, Gata1, Gata2,
Gbf1, Gcc2, Gcgr, Gdi1, Gdi2, Gga1, Gga2, Gga3, Ghr, Ghrl, Ghsr, Git1, Git2, Glrx, Gltp, Gnai1, Gnai2, Gnai3, Gnaq, Golga2, Golga4, Golga5, Golga7, Golph3, Golph3l,
Golt1a, Golt1b, Gosr1, Gosr2, Gp2, Gpihbp1, Gpr107, Gpr151, Gpr15lg, Gprasp1, Gpx5, Gramd1b, Grb2, Grem1, Gria1, Gria2, Grik5, Grin2a, Grip1, Grip2, Gripap1, Grk2, Grk3, Grk4, Grn,
Grp, Grxcr1, Gsg1l, Gsn, H1f1, Hamp, Hamp2, Hap1, Heatr5a, Heatr5b, Hfe, Hgs, Hip1, Hip1r, Hmmr, Hmox1, Hook1, Hook2, Hook3, Hpca, Hps1, Hps4, Hpse, Hspa8, Hspg2,
Htr1b, Htr1d, Htt, Hyal3, Hyou1, Ier3ip1, Ifitm3, Ift27, Igf1r, Igf2r, Ighe, Ighm, Il13, Il13ra2, Il1rapl1, Il4, Il4ra, Ildr1, Ilrun, Inpp5f, Insig1, Insr, Intu, Iqsec1, Iqsec2,
Iqsec3, Itch, Itga4, Itgam, Itgb1, Itgb2, Itgb2l, Itgb3, Itsn1, Itsn2, Jagn1, Kcnb1, Kcnc3, Kcnh1, Kcnq2, Kcnq3, Kctd9, Kdelr1, Kdelr2, Kdelr3, Kif13a, Kif16b, Kif17, Kif1a, Kif1b,
Kif1c, Kif3a, Kif3b, Kif5a, Kif5b, Kit, Klhl12, Klhl20, Krt18, Kxd1, Lamp1, Lamtor1, Laptm4b, Laptm5, Ldlr, Ldlrad3, Ldlrap1, Leprot, Leprotl1, Lgals3bp, Lgals9, Lgi3, Lipa, Llgl1, Llgl2,
Lman1, Lman1l, Lman2, Lman2l, Lmbr1l, Lmbrd1, Lmf1, Lmtk2, Lmx1b, Lpar1, Lrba, Lrp1, Lrp10, Lrp1b, Lrp2, Lrp3, Lrp6, Lrp8, Lrpap1, Lrrc7, Lrrk2, Lrrtm1, Lrrtm2, Lsr, Ly75,
Lyn, Lypd10, Lypd11, Lypla1, Lyplal1, Lyset, Lyst, Lyve1, M6pr, Macf1, Magel2, Magi2, Mamdc4, Map2k1, Map2k2, Mapk1, Mapk10, Mapk15, Mapk3, Mapk8ip1, Mapk8ip3, Marco, Mbtps1, Mc5r, Mcoln1,
Mdm2, Megf10, Megf11, Megf6, Mff, Mfsd2a, Mfsd8, Mgrn1, Mia2, Mia3, Mib2, Mical1, Micall1, Micall2, Milr1, Mkln1, Mlc1, Mon1a, Mon1b, Mon2, Mppe1, Mrc1, Mrc2, Mrgprb1, Mrgprb2,
Mrgprx2, Ms4a2, Msn, Msr1, Mtm1, Mtmr2, Mtmr4, Mvb12a, Myh10, Myh9, Mylk, Myo18a, Myo1b, Myo1d, Myo1f, Myo1g, Myo5a, Myo5b, Myo6, Naglu, Napa, Napb, Nbas, Nbea, Nbr1,
Ncdn, Nckap1l, Ncs1, Ndrg4, Necab2, Necap1, Necap2, Nedd4, Nedd4l, Neu3, Nf2, Nkd2, Nkg7, Nlgn1, Nlgn2, Nlgn3, Nlrp5, Nostrin, Notch1, Npc1, Npc2, Npy, Npy1r, Nr4a3, Nrbp1,
Nrg1, Nrxn1, Nsf, Nsg1, Ntf3, Numb, Olr1, Ophn1, Optn, Orai1, Osbpl1a, Osbpl2, Otof, P2rx1, P2rx2, P2rx7, P2ry1, P2ry2, P2ry4, Pacsin1, Pacsin2, Pard3, Park7, Pcdh17, Pcdhga3,
Pclo, Pcsk9, Pdcd6, Pdcd6ip, Pdpk1, Pef1, Peg10, Pex5l, Pfn2, Pgap1, Phaf1, Pheta1, Pheta2, Pi4k2a, Picalm, Pick1, Pigr, Pik3c3, Pik3r4, Pikfyve, Pink1, Pip4k2a, Pip4k2b, Pip4k2c, Pip5k1c,
Pitpnb, Pkdcc, Pla2g3, Pla2g4a, Pla2g4e, Pla2g5, Pla2g6, Pla2r1, Plaa, Plcb3, Plcg2, Pld1, Pld2, Pld3, Pld4, Plek, Plekha3, Plekhf1, Plekhf2, Plekhj1, Plekhm1, Plekhm2, Plk2, Pllp, Plpp3,
Pls3, Plxnb2, Popdc1, Pou5f1, Ppfia2, Ppfia3, Ppp3ca, Ppp3cb, Ppp3cc, Ppp3r1, Ppt1, Pram1, Preb, Prepl, Prg4, Prickle1, Prkaa1, Prkaca, Prkar1b, Prkca, Prkcb, Prkcg, Prkci, Prkd1, Prkn,
Prom2, Prrt2, Prss12, Psd, Psd2, Psd3, Psd4, Psen1, Psmd14, Ptafr, Pten, Ptger3, Ptpn23, Ptpn5, Rab10, Rab11a, Rab11b, Rab11fip1, Rab11fip2, Rab11fip3, Rab11fip4, Rab11fip5, Rab12, Rab13, Rab14,
Rab15, Rab17, Rab1a, Rab1b, Rab20, Rab21, Rab22a, Rab25, Rab26, Rab27a, Rab27b, Rab29, Rab2a, Rab2b, Rab30, Rab31, Rab32, Rab33b, Rab34, Rab35, Rab36, Rab37, Rab38, Rab39, Rab39b,
Rab3a, Rab3b, Rab3c, Rab3d, Rab3gap1, Rab40b, Rab40c, Rab42, Rab43, Rab44, Rab4a, Rab4b, Rab5a, Rab5b, Rab5c, Rab6a, Rab6b, Rab7, Rab7b, Rab8a, Rab8b, Rab9, Rab9b, Rabep1, Rabgef1,
Rabggta, Rabif, Rac1, Rac2, Rack1, Rala, Ralb, Ralbp1, Ramp1, Ramp2, Ramp3, Rangrf, Rap1a, Rap1b, Rapgef4, Rasef, Rasgrp1, Rbsn, Rcsd1, Rdx, Reln, Reps1, Reps2, Rer1, Rest,
Rgp1, Rhob, Rhobtb3, Ric1, Rilp, Rimbp2, Rims1, Rims2, Rims3, Rims4, Rin1, Rin2, Rin3, Rinl, Rint1, Rnasek, Rnf115, Rnf126, Rnf139, Rnf216, Rnf220, Rnf34, Rock1, Rp2, Rph3a,
Rph3al, Rspo1, Rubcnl, Rufy1, Rufy4, S100a10, Sacm1l, Sag, Samd9l, Sar1a, Sar1b, Scamp1, Scamp2, Scamp3, Scamp4, Scamp5, Scap, Scara5, Scarb1, Scarb2, Scarf1, Scarf2, Scart1, Scfd1, Scfd2,
Scn11a, Scrib, Scrn1, Scyl1, Scyl2, Sdc1, Sdc4, Sdcbp, Sdf4, Sec13, Sec16a, Sec16b, Sec22a, Sec22b, Sec22c, Sec23a, Sec23b, Sec24a, Sec24b, Sec24c, Sec24d, Sec31a, Sec31b, Sele, Septin1,
Septin4, Septin5, Septin7, Septin8, Serpine1, Sfrp4, Sft2d1, Sft2d2, Sft2d3, Sgip1, Sgsm2, Sgsm3, Sh3gl1, Sh3gl2, Sh3gl3, Sh3glb1, Sh3glb2, Sh3tc2, Shisa5, Siglec1, Siglech, Sirt2, Slamf1, Slc10a4, Slc17a5,
Slc17a6, Slc17a7, Slc17a8, Slc18a1, Slc18a2, Slc18a3, Slc1a1, Slc2a4, Slc30a6, Slc30a8, Slc32a1, Slc35d3, Slc4a8, Slc66a2, Slc9a3, Slc9a6, Slc9b2, Smap1, Smcr8, Smpd3, Snap23, Snap25, Snap29, Snap47, Snap91,
Snapin, Snca, Sncb, Sncg, Snf8, Snph, Snx1, Snx12, Snx16, Snx17, Snx18, Snx2, Snx27, Snx3, Snx30, Snx31, Snx32, Snx33, Snx4, Snx5, Snx6, Snx7, Snx8, Snx9, Sorcs1,
Sorl1, Sort1, Sox30, Spag9, Spast, Spg11, Sphk1, Sphk2, Spi1, Spire1, Spire2, Sptbn1, Sptbn2, Src, Ssc4d, Ssc5d, Stab1, Stab2, Stam, Stbd1, Steap2, Steap3, Steep1, Ston1, Ston2,
Stx11, Stx12, Stx16, Stx17, Stx18, Stx19, Stx1a, Stx1b, Stx2, Stx3, Stx4a, Stx5a, Stx6, Stx7, Stx8, Stxbp1, Stxbp2, Stxbp3, Stxbp5, Stxbp5l, Stxbp6, Surf4, Susd4, Sv2a, Sv2b,
Sv2c, Sycn, Syde1, Syk, Syn1, Syn2, Syn3, Syndig1, Syne1, Syngr1, Syngr2, Syngr3, Syngr4, Synj1, Synj2, Synj2bp, Syp, Sys1, Syt1, Syt10, Syt11, Syt12, Syt13, Syt15, Syt17,
Syt2, Syt3, Syt4, Syt5, Syt6, Syt7, Syt8, Syt9, Sytl1, Sytl2, Sytl3, Sytl4, Sytl5, Tac1, Tamalin, Tbc1d10a, Tbc1d10b, Tbc1d10c, Tbc1d14, Tbc1d17, Tbc1d20, Tbc1d21, Tbc1d23, Tbc1d24, Tbc1d4,
Tbc1d5, Tbc1d8b, Tcp11, Tex261, Tfg, Tfr2, Tfrc, Tg, Tgfbr2, Tgfbrap1, Th, Timd2, Tlk1, Tm9sf4, Tmcc1, Tmed1, Tmed10, Tmed11, Tmed2, Tmed3, Tmed4, Tmed5, Tmed6, Tmed7, Tmed8,
Tmed9, Tmem108, Tmem115, Tmem167, Tmem167b, Tmem175, Tmem30a, Tmem30b, Tmem50a, Tmem50b, Tmem79, Tmem87a, Tmem87b, Tmf1, Tmub1, Tnfaip2, Tnk2, Tom1, Tor1a, Tpcn2, Tph1, Tprg1l, Trak1, Trak2, Trappc1,
Trappc10, Trappc11, Trappc12, Trappc13, Trappc2, Trappc2l, Trappc3, Trappc3l, Trappc4, Trappc5, Trappc6a, Trappc6b, Trappc8, Trappc9, Trarg1, Trf, Trim23, Trim27, Trim72, Trim9, Trip11, Tsg101, Tspan18, Tspan7, Tulp1,
Tvp23b, Ube2o, Ubqln2, Ubxn6, Uevld, Ulk1, Unc119, Unc13a, Unc13b, Unc13c, Unc13d, Use1, Ush1g, Uso1, Usp46, Usp6nl, Usp7, Uvrag, Vac14, Vamp1, Vamp2, Vamp3, Vamp4, Vamp5, Vamp8,
Vamp9, Vapa, Vapb, Vav3, Vcp, Vegfa, Vipas39, Vldlr, Vps11, Vps13b, Vps16, Vps18, Vps25, Vps26a, Vps26b, Vps26c, Vps28, Vps29, Vps33a, Vps33b, Vps35, Vps35l, Vps36, Vps39, Vps41,
Vps45, Vps4a, Vps4b, Vps50, Vps51, Vps52, Vps53, Vps54, Vps8, Vps9d1, Vsnl1, Vta1, Vti1a, Vti1b, Vtn, Was, Wasf1, Washc1, Washc2, Washc3, Washc4, Washc5, Wasl, Wdr41, Wdr44,
Wdr54, Wdr72, Wdr81, Wdr91, Whamm, Wipf3, Wipi1, Wnt3a, Wnt7a, Yif1a, Yif1b, Yipf1, Yipf2, Yipf4, Yipf5, Yipf6, Yipf7, Ykt6, Ywhae, Ywhaz, Zdhhc2, Zfyve16, Zfyve27, Zfyve9, Znrf1,
Znrf2, Zp3, Zw10
